Organism: Homo sapiens
Source: DisGeNET, all sources
Class: Finding

Score 0.1 to 0.3 (58):
ABCC6, ATP5F1D, BRAF, COL2A1, DHCR7, SLC26A2, EFNB1, GATA1, GRN, HNRNPK, HRAS, INSR, KRAS, MAPT, NRAS, ENPP1, PEX1, PEX6, PEX10, PEX12, PEX13, PEX14, PSEN1, PTPN11, PEX19,
PEX2, PEX5, RAF1, RASA2, RIT1, RRAS, SOS1, SOS2, UBA1, SLC35A2, VCP, LZTR1, OFD1, PEX3, PEX11B, SQSTM1, TRIP11, PEX16, EBP, MRAS, KAT6B, PIGN, CHMP2B, PSAT1, TREM2,
TMEM106B, PEX26, TBC1D24, ALG9, TRAF7, A2ML1, C9orf72, RNU4ATAC

Disease: Thickened nuchal skin fold
UMLS: C1836940
